Disease: actinic keratosis
Species: Rattus norvegicus
Database: Alliance of Genome Resources disease annotations
Description: White or pink lesions on the arms, hands, face, or scalp that arise from sun-induced DNA DAMAGE to KERATINOCYTES in exposed areas. They are considered precursor lesions to superficial SQUAMOUS CELL CARCINOMA.
Identifier: DOID:8866
Synonyms: actinic (solar) keratosis; actinic keratoses; senile hyperkeratosis; SK - solar keratosis; solar keratosis
Parent terms: is a pre-malignant neoplasm; is a keratosis
Evidence codes: IEA electronic annotation

Associated genes (4):
- Oca2 (OCA2 melanosomal transmembrane protein): implicated via orthology, IEA based on OCA2 (Hsa)
- Cyp26a1 (cytochrome P450, family 26, subfamily a, polypeptide 1): marker via orthology, IEA based on CYP26A1 (Hsa)
- Knstrn (kinetochore-localized astrin/SPAG5 binding protein): implicated via orthology, IEA based on KNSTRN (Hsa)
- Tgfb1 (transforming growth factor, beta 1): marker via orthology, IEA based on TGFB1 (Hsa)
